small pancreatic islets
Rattus norvegicus, Rat Genome Database, Mammalian Phenotype annotations

decrease in the size of the clusters of hormone-producing cells that are scattered throughout the pancreas

Identifier: MP:0009172
Synonyms: decreased islands of Langerhans size; decreased islet cell size; decreased islet of Langerhans size; reduced islands of Langerhans size; reduced islet cell size; reduced islet of Langerhans size
Parent terms: is a abnormal pancreatic islet size

Genes whose perturbation gives this phenotype (1):
- Wfs1 (wolframin ER transmembrane glycoprotein): PMID:28860598
